# Cornelia de Lange syndrome 4

Organism: Xenopus tropicalis
Source: Alliance of Genome Resources disease annotations
Evidence codes: IEA electronic annotation

A Cornelia de Lange syndrome that has material basis in heterozygous mutation in the RAD21 gene, which encodes a component of the cohesin complex, on chromosome 8q24.

Associated genes (1):
- rad21 (RAD21 cohesin complex component): implicated via orthology, IEA based on RAD21 (Hsa), vtd (Dme)

Identifier: DOID:0080508
Synonyms: CDLS4; Cornelia de Lange syndrome 4 with or without midline brain defects
Parent terms: is a autosomal dominant disease; is a Cornelia de Lange syndrome
